Gene list: Cobalt (HMDB00608)
Species: Homo sapiens
Database: Enrichr library HMDB Metabolites
Set type: enzymes and proteins linked to a metabolite
Resource: http://www.hmdb.ca/downloads

Genes (28):
- MAT2A (methionine adenosyltransferase 2A)
- MMUT (methylmalonyl-CoA mutase)
- MBTPS1 (membrane bound transcription factor peptidase, site 1)
- CUBN (cubilin)
- CSS2
- MMACHC (metabolism of cobalamin associated C)
- MIPEP (mitochondrial intermediate peptidase)
- CPM (carboxypeptidase M)
- XPNPEP2 (X-prolyl aminopeptidase 2)
- TCN2 (transcobalamin 2)
- LOC63929
- METAP1 (methionyl aminopeptidase 1)
- FHIT (fragile histidine triad diadenosine triphosphatase)
- CHSY1 (chondroitin sulfate synthase 1)
- MTR (5-methyltetrahydrofolate-homocysteine methyltransferase)
- D2HGDH (D-2-hydroxyglutarate dehydrogenase)
- CSS3
- MAT1A (methionine adenosyltransferase 1A)
- PDE5A (phosphodiesterase 5A)
- NUDT16 (nudix hydrolase 16)
- FOLH1 (folate hydrolase 1)
- ENPP2 (ectonucleotide pyrophosphatase/phosphodiesterase 2)
- TCN1 (transcobalamin 1)
- METAP2 (methionyl aminopeptidase 2)
- CPE (carboxypeptidase E)
- XPNPEP1 (X-prolyl aminopeptidase 1)
- METAP1D (methionyl aminopeptidase type 1D, mitochondrial)
- CBLIF (cobalamin binding intrinsic factor)
